# gland morphogenesis

Organism: Homo sapiens
Source: Gene Ontology annotations
Aspect: biological process
Evidence codes: IMP mutant phenotype; ISS sequence or structural similarity

The process in which the anatomical structures of a gland are generated and organized.

Genes annotated directly (3):
- MSN (moesin): involved in, IMP (results in morphogenesis of intestinal gland) PMID:24862762
- NHERF1 (NHERF family PDZ scaffold protein 1): involved in, IMP (results in morphogenesis of intestinal gland) PMID:24862762
- FGFR2 (fibroblast growth factor receptor 2): involved in, ISS

Shown not to apply (1):
- EZR (ezrin): involved in, IMP PMID:24862762

Further genes annotated to more specific terms (14):
- TGFB1 (transforming growth factor beta 1)
- CRIP1 (cysteine rich protein 1)
- SOX9 (SRY-box transcription factor 9)
- TGFB2 (transforming growth factor beta 2)
- SCRIB (scribble planar cell polarity protein)
- NKX3-1 (NK3 homeobox 1)
- CSF1R (colony stimulating factor 1 receptor)
- TGFB3 (transforming growth factor beta 3)
- EPHA2 (EPH receptor A2)
- PERP (p53 apoptosis effector related to PMP22)
- ELF3 (E74 like ETS transcription factor 3)
- CAV1 (caveolin 1)
- NFKB1 (nuclear factor kappa B subunit 1)
- MMP2 (matrix metallopeptidase 2)

Identifier: GO:0022612
Parent terms: is a animal organ morphogenesis; part of gland development
Child terms with annotated genes: salivary gland morphogenesis (5); mammary gland morphogenesis (8); prostate gland morphogenesis (5)
